# FYPO:0010019

Organism: Schizosaccharomyces pombe
Source: PomBase single-locus phenotype annotations

Genes whose perturbation gives this phenotype (1):
- mei2 (RNA-binding protein Mei2): mei2-2xNLS (fusion_or_chimera, Not assayed or wild type, microscopy) PMID:41298081

Identifier: FYPO:0010019
